# FHOD1

Organism: Homo sapiens
Source: miEAA, NPInter mature

microRNAs (13):
hsa-miR-1285-3p, hsa-miR-1302, hsa-miR-149-3p, hsa-miR-200b-3p, hsa-miR-200c-3p, hsa-miR-3181, hsa-miR-326, hsa-miR-330-3p, hsa-miR-429, hsa-miR-4290, hsa-miR-603, hsa-miR-612, hsa-miR-767-3p
